Alzheimer's disease 17
Homo sapiens, Rat Genome Database disease ontology annotations

An Alzheimer's disease that is characterized by an associated with mutations in the gene TREM2.

Identifier: DOID:0110049
Synonyms: AD17; Alzheimer disease 17; Alzheimer disease 17, late onset
Parent terms: is a monogenic disease; is a Alzheimer's disease
Evidence codes: IAGP association of genotype and phenotype

Genes annotated directly (1):
- TREM2 (triggering receptor expressed on myeloid cells 2): IAGP from OMIM
